Organism: Homo sapiens
Source: GenCC gene-disease validity submissions

Genes (1):
- PRRT2 (proline rich transmembrane protein 2): definitive (autosomal dominant, ClinGen) PMID:22101681 PMID:22243967; strong (autosomal dominant, Genomics England PanelApp); definitive (autosomal dominant, G2P) PMID:22243967 PMID:22744660

Disease: infantile convulsions and choreoathetosis
Identifier: MONDO:0011178
